Set: G402 SOFT TISSUE
Species: Homo sapiens
Database: Enrichr library Cancer Cell Line Encyclopedia
Set type: genes highly expressed in a cancer cell line relative to other lines
Resource: https://portals.broadinstitute.org/ccle/home

Genes (182):
ANKFN1, ANKRD34A, ANO5, ARHGAP28, ARHGAP5-AS1, ATP2A1, BOLA3-DT, BPIFB4, BRINP3, C11orf86, C17orf67, C1D, C8orf58, CA14, CASKIN2, CD163, CDH10, CEND1, CEP85L, CFAP95, COL11A2, COL12A1, COL9A2, CTF1, CYP26A1,
CYP26B1, DAW1, DCN, DCSTAMP, DGKE, DIRC3, DKFZP434J0226, DLGAP1, DNAAF10, DNASE1L2, DNM3, DNM3OS, DPH3P1, DPYS, DTD2, EDA2R, EEA1, EMX2, EMX2OS, ENO3, EPHA7, EXTL1, EYA4, FAM9C, FBXO27,
FBXO36, FDX1, FGF1, FMO4, FNDC1, FZD8, GABRP, GAS2, GLI1, GLIPR1L1, GLRB, GPR173, GRIA1, GRIA2, GSX2, HAND1, HIF3A, HSD17B1, HSPB2, HTR6, IGFL2, IGFN1, IP6K3, KANK3, KCNK9,
KCNS2, KRR1, KRT20, KRTAP13-1, L3MBTL4, LAMC3, LDB3, LIN28A, LINC00311, LINC00326, LINC00474, LOC100131138, LOC100131691, LOC100505942, LOC100506012, LOC100506457, LOC100506718, LOC100507106, LOC145820, LOC158376, LOC284688, LOC400456, LOC494558, MAMSTR, MAP3K7,
MDH1B, MDS2, MEIOB, MEIS1, MEOX1, METTL8, MFSD2A, MRAS, MUC16, MYOM3, NFE2, NIPAL2, NOG, NOTCH4, NUDT12, NXPH1, NXPH2, NXPH3, OR2F2, OSR1, OTUD3, PACRG, PALM3, PAPPA, PDE1A,
PDGFB, PDGFRA, PI16, PKD1L1-AS1, PLPP1, PLPP7, PODNL1, POLR1A, PRKN, PRRX1, PRSS30P, REEP2, RIMS2, RIPOR3, RNF19A, RUSC2, S100A1, S1PR3, SCN9A, SEMA6D, SHC4, SKIDA1, SLC13A4, SLC34A2, SLC38A4,
SLC6A16, SLN, SOSTDC1, SPOCK3, SPP2, STK36, SULT2B1, SYCE3, TBX1, TBXA2R, TEX10, THBS3, TLR8-AS1, TMCO4, TMEFF2, TMEM100, TMEM121, TNNT2, TNP1, TNRC6A, TRIM55, TRPM8, TSKS, TTYH1, VIP,
VPS45, VSX1, VWCE, XPR1, ZDHHC8BP, ZNF385C, ZSCAN1
